mybpc2
Homo sapiens, Harmonizome dataset GeneRIF Biological Term Annotations

myosin binding protein C, fast type. This gene encodes a member of the myosin-binding protein C family. This family includes the fast-, slow- and cardiac-type isoforms, each of which is a myosin-associated protein found in the cross-bridge-bearing zone (C region) of A bands in striated muscle. The protein encoded by this locus is referred to as the fast-type isoform. Mutations in the related but distinct genes encoding the slow-type and cardiac-type isoforms have been associated with distal arthrogryposis, type 1 and hypertrophic cardiomyopathy, respectively. [provided by RefSeq, Jul 2012] (NCBI Entrez Gene Database, 4606)

Set type: biological term
Association: gene-biological term associations from literature-supported statements describing functions of genes
Measurement: association by literature curation

Genes (2):
- MYBPC2 (myosin binding protein C2)
- MYBPC3 (myosin binding protein C3)
